# embryonic heart tube morphogenesis

Organism: Homo sapiens
Source: miEAA, miRPathDB GO Biological process mature

microRNAs (1):
- hsa-miR-200a-3p
